Organism: Homo sapiens
Source: CellMarker 2.0
Tissue: Brain
Condition: Glioblastoma

Marker genes (5):
- CD68 (CD68 molecule): experiment (PMID 32764562)
- CD172ab: experiment (PMID 32764562)
- PTPRC (protein tyrosine phosphatase receptor type C): reported as CD45; experiment (PMID 32764562)
- CD14 (CD14 molecule): experiment (PMID 32764562)
- ITGAM (integrin subunit alpha M): experiment (PMID 32764562)

Cell type: Tissue-resident macrophage, Brain, Glioblastoma
Cell Ontology: CL:0000864
Papers: Immune phenotyping of diverse syngeneic murine brain tumors identifies immunologically distinct types. Nature communications 2020 (PMID 32764562)
